Organism: Mus musculus
Source: miEAA, KEGG mature

microRNAs (74):
mmu-let-7b-5p, mmu-miR-1187, mmu-miR-1198-5p, mmu-miR-129-1-3p, mmu-miR-129-2-3p, mmu-miR-136-5p, mmu-miR-142a-5p, mmu-miR-144-3p, mmu-miR-15a-5p, mmu-miR-17-5p, mmu-miR-1892, mmu-miR-1896, mmu-miR-1905, mmu-miR-190a-5p, mmu-miR-194-5p, mmu-miR-1954, mmu-miR-1971, mmu-miR-1981-5p, mmu-miR-19b-3p, mmu-miR-223-3p, mmu-miR-24-3p, mmu-miR-26a-5p, mmu-miR-26b-5p, mmu-miR-290a-5p, mmu-miR-292a-5p,
mmu-miR-297a-5p, mmu-miR-297b-5p, mmu-miR-297c-5p, mmu-miR-298-5p, mmu-miR-301b-3p, mmu-miR-3064-5p, mmu-miR-3085-3p, mmu-miR-3087-3p, mmu-miR-30a-5p, mmu-miR-3110-5p, mmu-miR-329-3p, mmu-miR-33-3p, mmu-miR-33-5p, mmu-miR-339-5p, mmu-miR-340-5p, mmu-miR-345-3p, mmu-miR-3470b, mmu-miR-34b-5p, mmu-miR-362-3p, mmu-miR-363-5p, mmu-miR-425-5p, mmu-miR-448-3p, mmu-miR-466a-5p, mmu-miR-466d-5p, mmu-miR-466e-5p,
mmu-miR-466f-3p, mmu-miR-466i-3p, mmu-miR-466i-5p, mmu-miR-466k, mmu-miR-466l-5p, mmu-miR-466p-5p, mmu-miR-467f, mmu-miR-509-5p, mmu-miR-511-3p, mmu-miR-5120, mmu-miR-5125, mmu-miR-541-5p, mmu-miR-669f-3p, mmu-miR-669h-3p, mmu-miR-669i, mmu-miR-669j, mmu-miR-669k-3p, mmu-miR-706, mmu-miR-709, mmu-miR-758-3p, mmu-miR-876-5p, mmu-miR-883a-3p, mmu-miR-883b-3p, mmu-miR-9-5p

microRNA set: ABC transporters
